Organism: Mus musculus
Source: Gene Ontology annotations
Aspect: molecular function
Evidence codes: IBA biological aspect of ancestor; IDA direct assay; IEA electronic annotation; ISO sequence orthology; ISS sequence or structural similarity

Genes annotated directly (4):
- Hrh1: enables, IEA; ISS; IBA; ISO
- Hrh2: enables, IEA; IBA; ISO
- Hrh3: enables, IEA; IBA
- Hrh4: enables, IDA PMID:11561071; IEA; IBA; ISO

GO term: histamine receptor activity
Combining with histamine to initiate a change in cell activity. Histamine is a physiologically active amine, found in plant and animal tissue and released from mast cells as part of an allergic reaction in humans.
Identifier: GO:0004969
Parent terms: is a G protein-coupled amine receptor activity
